Transcription factor: GFI1B (growth factor independent 1B transcriptional repressor) (part 1 of 3)
Species: Homo sapiens
Database: TFLink, small- and large-scale evidence

Targets (10116):
ASB6 LPCAT4 RNF167 PET100 KBTBD7 NHEJ1 PGLYRP2 ZBTB34 TOP1MT IQCH C20orf203 FSCN1 LYRM7 MRPL12 RPL12 ATAD5 UVRAG DDIT4 TRIM7 FRRS1 ACTR3 CEP162 CSE1L CPVL ARMC5
PGBD3 CAPN10 ZNF680 CPNE5 TBC1D2 ARHGAP9 EGF BANF1 RAB28 VPS11 FAM162A EIF4E CCDC61 TRAJ13 THAP10 FHIP1B SELENOI MSRA MCM3AP ICA1 IQGAP1 GDF11 SIAH1 BRPF1 TYW1B
DNAL4 CENPE LONP2 CR1L SMIM29 RDH14 GOLGA5 RAB3A CES3 ZNF284 CTDSP2 DYNLL1 ELOVL6 YJU2B CSRNP1 BTBD1 SPN HS3ST3B1 ADAM29 CCT5 TGIF1 DEPDC7 TRDV3 DMGDH IRF2BP1
NUDT3 RAD1 CHD2 NDST1 HELB SACK1H RFK PISD DET1 METTL1 NAA16 RHBDD1 FOXL2 PRKAR2A HMBOX1 CCT6A PITPNM1 DYNLT2 RPS6KA1 HBE1 MLLT6 CUL5 TMEM198 ADGRG7 HEATR1
TIMCC PKN1 TSPAN4 SLC30A6 TSEN15 CPSF6 EFCAB7 ZC3H13 ABRAXAS2 MRPL33 ARHGAP12 WWTR1 ENTPD5 PABPN1 SSB PXT1 STRIP2 GTF2E1 TTLL9 NR5A1 CUX1 STX6 METTL25 ZNF30 FAM8A1
DDHD1 FAM120B WDR11 LETM2 DCTD DUSP21 PIGK LURAP1 GLG1 RSAD2 RBM18 ARHGEF10 KIF23 KNTC1 SLC35F2 H1-2 BCL7B LRIF1 MCOLN1 SEPTIN11 RIOX1 EIF3A TARBP1 E2F5 ZNF146
SHBG CDYL RHOH LRRC49 MFSD11 MRPL14 P2RX1 ANKRD23 ATAT1 GOLGA2 CARMIL2 GPHRB TCEAL9 NFXL1 COMMD1 ARL6IP1 GNB1L ZNF417 KCNE2 CISD2 ZHX1-C8orf76 NALF1 DDX6 RPS19BP1 ZNF501
PABPC1 STK11IP VDAC3 C9orf78 MAP6 ARHGAP40 WDR7 SEPTIN10 LTV1 SAMD11 ING3 DLG2 PIP5K1A TNFRSF21 RAB3IL1 MAT2A TBC1D25 CFAP43 FOXN2 MAP4K3 PLAUR CUL2 DCUN1D4 OLA1 ADIPOR1
HERC3 MS4A4A MSH2 TMEM129 FABP6 ABHD15 ADCK1 HNRNPF TBC1D15 CADPS2 KRTDAP IQCN MAP2K7 CCDC142 NDUFA11 NUBP1 NRL DDX47 TRMT61A SETD7 TMEM186 ST3GAL4 LILRB3 LAMTOR3 LSM8
CYP3A43 ZDHHC6 TESPA1 GNAI2 TMEM59 HERPUD1 PIF1 STEEP1 LAMTOR2 ATXN3 DRAM1 PATL1 CIMIP6 KNOP1 CCDC57 SKAP2 NOMO3 MEAF6 BORA AHSA2P ERCC1 HEY2 HSD17B4 EDC4 TULP2
MDH1 RAB23 KRTCAP3 CFAP54 ARHGAP18 HGSNAT RAVER1 EGR1 ZNFX1 TAF2 ABHD13 LCAT ZNF70 INTS6L FGF8 POLR3A ELP6 ZDHHC12 TBL3 DBNDD1 COPRS RNASEK-C17orf49 ATR RAB3IP EMC7
MAN1C1 CEND1 BLVRB DCTN3 CTDNEP1 SCRIB NKTR SENP8 FTH1 H2BC4 CCDC59 UNC45A NCOR2 MOCS3 ELAPOR2 ARL5A NR4A1 MPND EEF1A1 ATP6V1F DRAP1 SLC29A3 CCDC121 MRPL9 TARBP2
TIPRL ZNF277 IFIH1 RPL5 CNGA4 SORT1 MUC3A ALDH18A1 DCTPP1 ANKRD13C ZRSR2 PTPRS CLIC2 NOLC1 FZD2 RAB6A TMEM70 ANAPC2 GALNT11 HDGFL2 ZNF75D USP46 FBXO15 SH2D3A ACTN1
SLC22A13 UBQLN4 PAXX ALPL LEMD3 GPI MYCBP SORBS1 NAGA SIRT3 MPP3 ZHX3 ZNF692 NFIB TTC32 INVS NET1 LYPLA1 NUAK2 HSPBP1 CDADC1 ASPM SLC2A12 CASP6 PLEKHH1
CAMSAP1 CTPS1 JKAMP DOLK TMIGD3 GARS1 C2CD2 BIN3 MEMO1 HPS3 DLL1 WWC2 ACOX3 CYC1 NRP1 CEP295 PEX3 PNKD TFIP11 GLIPR1L2 TONSL PLAG1 CBFB CTDSPL2 STK17A
NUP54 TPR KCTD13 SEC24B SNX17 DCUN1D3 TXNL4A BLTP1 LRR1 OSBPL11 TK1 HDGF LYAR TELO2 SIGLECL1 TTLL6 ELF3 DCTN1 RESF1 SPSB2 CPQ DBP TADA1 MRPL3 AVPR2
FCHSD2 PPP1R8 MTERF3 TBC1D4 MARK2 GNG7 TPP2 PIGQ PTTG1 C17orf100 PLSCR1 KIFBP WDR83OS KRR1 MTRF1 ALG1 ARL2BP ERGIC3 SPEG LRSAM1 ACTR10 SMARCA2 TEX264 SF3B1 ELMOD3
ERI1 TRIP4 RBBP5 FECH SPA17 SNX21 ZNF785 INKA2 ETFA TMED5 DKKL1 PIGBOS1 SH3GL3 SNAPC5 HBQ1 SNX19 NMNAT3 NSFL1C MELTF CRIPT ECE1 TEDC2 PPP1R15B KHDC4 LSM5
C1orf159 SNAP29 SLC35F3 AMBRA1 PEPD ATP5ME MARK4 RELL2 FAAP24 LMF1 PSMC5 HIRIP3 MSMP IL5RA IQGAP3 CAB39 GMEB1 CLPP VPS35 GPR21 SGMS1 SELENOT CDC16 HK2 ZNF57
ABHD16B TRMT44 NAE1 ZBTB1 IFT81 SLC22A4 DST TMEM200B MYL12B PDXK KCNH2 FHIP2B RAMP1 RPS14 MAP3K11 PTPRCAP TIMM9 CETN2 ZNF706 MTERF1 OTUD6B PPARA COG1 ADSS2 RUSC1
FAN1 MICOS10-NBL1 SEPTIN9 CLIP2 ZNF800 TDP1 ATG4D ZNF519 MOB3A DRC12 SUMF1 GRTP1 CAPN5 TAF7 H2BC12 GSR TAOK2 RAB4B MAST4 FAM110B CHPF2 SSBP4 PACSIN1 CLCN7 PSEN1
N4BP2L2 ANGPT1 ACSF2 TMEM87A ZNF713 GRHPR GPAM STK32C MCM10 PRSS51 RICTOR CLK2 ILK SARNP FAM3C ARHGEF12 PTPN6 CXCL3 ENC1 UHRF2 SLFN12L ZNF530 CARD8 C11orf21 H2BC26
MAP1LC3B GNB2 IP6K1 RAB5C PPM1K ASB7 THUMPD2 ITK LNPEP AIF1L CCDC12 XBP1 ABCC10 TBCEL ZNF547 DLD MAST1 FAM114A2 HS2ST1 APBA3 RAD52 CCDC106 SPTLC1 CEBPZ MYL6B
NAMPT TRMT2A IFI35 ZNF460 SLX4IP NUP88 VPS8 KIF27 SEPTIN1 CPNE7 EFEMP2 EPB42 FZD9 UFD1 RNF207 KNCN OPLAH PPIF KRTAP5-10 PTGDR2 TMEM53 PHF1 ETFDH RING1 LFNG
SOX12 FAM194C SH3GLB2 INCA1 SNX4 TOR2A NCAM1 CDHR3 MGAT2 KLK10 RWDD2A TMEM169 ISL2 DNAJB4 XIAP CDK5R2 KLHDC7B PPM1F TRAJ22 CRAMP1 ZSCAN31 COPG2 NPC1 CRYBB1 IDI1
SDHC LRWD1 WDR55 OTULINL CBX1 ZNF774 ZNF565 MAVS CHRM1 UTP14A CDC123 MAP4K2 TMED7 RABIF TMEM222 HYOU1 UBN2 MIB1 PAN2 DAD1 ZFYVE16 AP1S2 SNX3 USP28 PDPK1
ZNF311 TROAP MMUT NFKBIB MED22 METTL3 BYSL MAST2 RPL18 ALOX12 USP27X PCGF2 MRPL19 PARP4 TRIM41 RNF182 HJV RIMOC1 PLCG2 RNF20 SLC9A4 H2BC15 ATP5MF-PTCD1 ARRDC1 IGLV6-57
MVK FBXO22 HFM1 DHX57 PPP2R2A PGAM1 SYDE2 MFGE8 PLEKHF1 TULP4 CENATAC TLCD1 UROD EDRF1 HLA-DMB ZNF652 AK9 PLCG1 GFI1B PDE9A WDR74 SETBP1 FBXO28 NXPH4 SMIM7
SMPD4 XAB2 AGER CLN8 ZBTB49 ATP6V0A1 CD2AP HLA-DMA CCDC116 SEH1L CLSPN RPIA FKRP PPID CYB5R5 ACP3 RPS10-NUDT3 KLK8 IL12B ADAT3 TOMM5 IER2 CAD FYB2 PLEKHM2
CCDC167 ZNF384 DPH3 CLCN2 SSR4 FBXO36 CALR3 NUP133 PRMT5 CFAP20DC DNAJB14 ZNF33B NEK1 MTM1 FGF22 ZNF335 DAGLB DNAJC24 DCAF4 DNAJC10 CCDC9B TMED2 HBS1L CPNE3 MAGIX
MSL2 ZNF227 RPL10A KARS1 ANKZF1 TMEM130 MRPL54 CNTD1 IER5 TMPRSS12 TRADD AK1 SYNJ2 GPKOW DIP2B DYNC1LI1 RTP3 NFS1 MOB4 TNFRSF11A STAG1 RBM25 CEBPB ADGRG3 ZNF707
EIF4E2 TAF12 MPHOSPH9 HOXC10 ARID1A DDIT3 RPL14 SLC30A9 ATP5MC2 BTBD9 NUDT17 CDPF1 RABEPK AKIRIN1 CHPF WBP1 TTYH3 APOC4 TOP3A PANK3 TXNDC16 IGLV3-27 TMEM106B PRNP FARP1
TMEM177 TUBB2B ZKSCAN2 MRPS28 DHPS RIMS3 CENPI RBM5 PCNX3 ZNF12 RILP RBKS SNAI1 MGAT5B SAR1A TTC12 APPL1 IPO13 MRPL42 MED17 KDM6B FCGR2A PCNP TMEM160 CIRBP
TWF1 RBM22 LNPK REPS1 ZNF121 CEBPE ZFAND4 SLU7 RTL8A AP1S1 MTMR4 CD151 CFAP161 GYS1 CEBPD FKBP10 TBX3 BTD SLC25A13 TNKS2 SLC27A3 SLC35G1 MAPRE1 DNALI1 RAD23A
TRMT10A SIGLEC9 DRC4 NSDHL JMJD8 NMRK1 RUSF1 ZFAT WBP11 NT5C2 RAPH1 ETHE1 ZNF674 TSNAX STRN4 AATF RAC2 DCTN6 LYRM9 HMGN1 POLR1A CUTC ZNF32 C1R ARPC5L
NSUN6 GATA6 LIX1L ONECUT2 DEXI SH3BP5L FGF1 INPP5K CHURC1-FNTB METRNL SPNS1 HUS1 NMUR1 MOB3C SEC24A SMG8 ZNF808 DCK EGLN3 RBM6 SAT2 RASSF1 TTC27 PER2 SIK2
SMARCB1 ATRN POP1 ACER3 DCBLD2 PCMTD2 PDE12 MAGEB2 PAN3 CHCHD10 NUSAP1 HRH3 CCDC83 ITSN2 PPIL3 ERCC5 NOXO1 TOP2B ARRDC3 ZNF354A KIAA1549 APEX1 SEC62 UXT MED30
UBAP1 RPL24 WDR19 HDLBP UFM1 LLGL2 ARRDC4 LRRC28 ZFPM1 MAP3K8 HPS5 PIN1 MCAT VAPA BROX KDM4C PLCD4 APPL2 ZCCHC17 PPP3CB CTSC CSRP2 ACKR2 VPS28 ZNF524
ZPR1 IL9R DMXL2 PYROXD2 ATF7-NPFF TAF4B CASP2 CDK5 IGF1 GPCPD1 PFDN4 ZFYVE26 EFHB SEC22A PPP1R14A TMEM275 CA1 MRPL11 ATP11B CNKSR3 RTN4RL1 MAP2 MRTFB TMEM218 MCM2
MYO6 CXCR6 APBA1 TKT CCL27 SNX27 PDCD7 TMEM268 RAB8A NINJ1 MPRIP POLR2E TUBA1B ZNF714 EP400 ADAM8 IGLV3-32 MYH9 N4BP3 IFITM1 MRPS25 YLPM1 C10orf71 TRAV21 DNM2
GOPC LRRC8E CIMAP1C NCR3 HAT1 RPL8 DNAAF2 EFTUD2 UBE2R2 RELB PCMT1 EIF1AD OTUD4 DENND4A USP20 BUD23 PRRC2C PDCD10 TMEM63B SEMA6A VPS33A SURF6 CAPG WAPL THTPA
COG8 SLC26A1 USP25 NR6A1 SELENOV DDN CALU HEXA SLC26A11 HAUS5 LOC730098 SLTM LMNB2 SLC35D4 C5orf22 ZNF142 SLC25A44 GNG10 SNAP47 TSPAN7 CAP1 ADGRA2 ALKBH8 RETREG3 RANBP2
LLPH SPRY2 DERL1 POFUT3 THAP11 MACROH2A2 RPL39 PRIM1 SCN1B CSGALNACT2 CORO1C E2F4 KAT7 ZNF211 RNF43 REEP3 LPXN TFE3 ERG28 RBBP6 AHCYL2 MOAP1 TMEFF1 BLOC1S4 GNAQ
LCA5L EIF3E PRKACA ANKRD50 SYT17 SLC35E2A LIPC OTUD7B YTHDF1 RNF115 AGFG2 PHACTR4 TUT1 ASF1B TINF2 UTP6 AGO3 ELOVL3 EIF2B4 RPL7 CCDC71L ANTXRL DDX55 SPOUT1 CAPNS1
BARHL1 SWSAP1 PPP1R13L IMPDH2 ZNF653 MLXIPL LCMT1 BSND TRDMT1 PRKAR2B ROMO1 ALDH4A1 ITGA3 CRHR1 SYAP1 HOXB5 PINX1 BMI1 PITPNM2 ARHGAP1 ZC3H18 DNAL1 C11orf65 ZNF175 EME1
GFPT2 SMIM10L2B ARFGEF2 CORO7 AKR1D1 RNASE1 CNPY3 DPP9 DOP1A PSMA6 NUP155 ATG4C GOLGA3 CPLANE2 NPAS1 TRAM1L1 KMT5C LIN54 NUCLEOLIN LASP1 GATAD2A TCTN2 ISY1 SYNJ1 ERC1
NOM1 CYB5R4 UNKL COCH ACY3 SCNN1G ACD CBX4 ZNF780B AZI2 QPCTL GPC2 XYLT2 ARMC7 PTER GRK4 DOLPP1 APOLD1 UVSSA TRAF4 FAM162B CHCHD2 ING4 CTBP1 SLC2A4
PCMTD1 JADE1 NLE1 ZP3 MAP3K1 LGI4 LMO4 FNBP4 IGSF9 GET4 NOXA1 GLTP SAMD5 SPTSSA CRB2 YIPF3 ABI1 KCNK5 CLK1 CYBRD1 SPAG17 ANP32A HILPDA BHLHE40 HNRNPUL2-BSCL2
FEM1A ITGA9 CASTOR3P RAF1 FGD2 WDR91 INTS1 HNRNPA3 KIF1B ZNF623 KIF21B TCAIM UBE3B YWHAQ ARPC3 ETF1 CTU1 FAM117B CSTB ROCK1 SHLD2 ABL1 STKLD1 ZCCHC24 SPATA33
LRRC42 EXD2 SPAG7 PCDHGA6 CHCHD1 PHTF2 EIF1AX NME7 ATF7IP SSH1 IL17RD TMED3 NSD3 RGS2 CCPG1 FAM149B1 EXD3 EXOC3L1 SSR2 FCHO1 MARCHF3 LRP11 C17orf75 CAT ZNF646
TMEM212 TOMM70 ZNF410 SURF4 CHORDC1 EXTL2 CDH15 FAM222B F5 FAM76A ANKRD13B ZNF559 OLFML3 POMT1 MTHFD2 DYRK1B CEP89 YME1L1 VPS13B NAT14 LACTB PCK2 DSCAML1 HTD2 ANGEL2
ACBD6 CAPN7 CATSPERG RAP2A CASP7 EIF4G1 STAT5A LIN7C SAAL1 DHX35 TBC1D8 ARMH3 OIP5 DCSTAMP ZFR LAPTM4B MAN1A1 CLGN TRPC4AP DYNLRB2 TRAPPC12 TIMM29 TUFT1 SH3GL1 EPHB2
CHRNA5 PSMB5 SNX30 CDIP1 PTPRU ANAPC11 TGOLN2 ARHGAP24 NHLRC2 BSDC1 AQR PTTG1IP PDGFA ZDHHC4 MS4A3 RGL1 FAM133B ZFHX2 ZNF708 PLAA SCRT1 SNX29 PPP1CA DUSP10 OGG1
TCEANC GNA12 KCND1 SNAP23 ATP10D USP13 RBM3 PKM PDHB TMEM44 ZNF841 ALG10 H1-10 PPP2R5C CRAT TXNRD1 CDK13 NTRK1 ASAP2 SELENOS CCDC157 CTTNBP2 PPFIA1 ATMIN CPEB3
UBXN7 AK8 PUDP MLH3 USP21 BRD7 PPP2R5A DCLRE1B FAM220A PBXIP1 AIFM3 CD68 ATP8A1 RXFP4 NMNAT1 BAX SESN2 TET1 BRAT1 B4GALT7 CYREN RRP8 EIF4E1B DEF6 BCL10
RGS9BP CCDC163 ZNF107 CACNA1G ZNF771 DNMT3A ZNF213 KRT8 ATG3 DDX59 TCP11L1 CNIH4 INTS5 MSL1 QSOX2 SEMA4G CDK6 MSL3 CARD9 TMEM187 PLD1 CIAO1 ZNF709 ABCA8 SUMO1
CISD1 COPG1 MTFR1L ANKS3 UNC13D RFX3 ZNF675 FNDC10 SSMEM1 SMKR1 TSEN2 PYGL H2AC4 KIF16B VWA7 ABCA2 CCDC138 PRIMPOL GLE1 INSM2 GLIPR1L1 GPR155 TMEM154 TENT4B COQ8A
XTBD1 CENPO TESK2 FBXL3 TTC16 RBM8A DAPK1 XRN1 TIMM22 MRPL57 LDLRAD2 CIMIP4 ZDHHC18 SENP5 CCDC171 PEX16 DHODH APAF1 RGS9 FADS2 RCC1 UPF1 TMEM91 SYNJ2BP RAB7A
APOBEC3H PSMB1 GATB GALM PLEKHA2 DYNC2LI1 TC2N AHCY MTHFS YBX1 PTBP3 HDGFL3 TST IFT46 EYA3 GALNT18 BAG1 SLC12A8 PLAT CCDC194 ATP6V1G3 RHOA MED9 ADGRL1 BMP8B
RELA STX8 ZIC2 TMC7 BPNT2 RAB26 PBLD RAB42 ZBTB42 SLC25A42 PTMA ZBTB20 COX18 ZNF700 PRKDC GIT2 CHAT POMT2 ZNF222 USP40 TMEM127 SRRM2 HEMK2 MYSM1 PKIB
PRAM1 TRIM32 GATAD2B ALDH1B1 GSC2 NIT1 CCNE1 BTN2A1 LETMD1 ZNF587B MOSPD2 INTS14 MTERF4 TYW3 CENPA MVD GHDC PLPBP ZNF296 TMEM25 ANLN PSCA CACNA1S ZMYM3 NDUFS1
FAM131C ASXL1 STAT6 MRE11 IRF9 ACTR5 FANCE ANKRD40 UBAC1 PLA2G4F HMGCS1 PPP1R14B CDKN2AIP RPAP2 DOP1B ALAD BABAM2 CCDC125 METTL22 DHFR TBC1D22B COMMD2 BICD2 ATF7 CCNK
CCDC25 ANK1 SRRM1 TAX1BP3 MEST UQCR11 FMO5 SP4 FUNDC2 PIP5KL1 DRC7 RALGPS1 IARS2 INTS10 EHBP1L1 PTPN12 TSPAN33 ELOC SERPINB6 MCUR1 ITGAX PHETA1 ZNF274 DUSP8 FOXRED1
GCN1 UBC SEC14L4 MPC2 ZNF516 THEM4 ZBTB48 TOE1 NIP7 ETV3 LDAH RPGRIP1L PIM2 PRKCE SPDEF UBE2F-SCLY EXOSC5 GRK5 PPP1R12B IKZF5 NOP14 CDC50A SIPA1L3 UQCRH LIAS
ATL2 RTRAF MAPKAP1 KREMEN2 PRKN ZNF169 B3GALNT2 SLC25A32 SCAMP3 GGA2 FANCC RTN3 RAD50 GANAB NCKAP1L TTC9B SNRPB RPL36A-HNRNPH2 RALY GGNBP2 DYRK2 ABCF1 PRKAR1A NEDD4 IKBKE
FAAP20 CFAP68 LAMB2 NOL11 HEATR3 PANK4 RRS1 COG7 BRSK1 TUBGCP5 PLD2 ZNF514 IL4I1 MFSD12 PRR13 RLF ZFP36 FAM111A TRIM68 GNAI1 ALDH1A1 CTDP1 KIAA0753 LTBP2 DRC9
HNRNPL TRPC1 MROH6 QPCT IRF2BPL TNNI3 TM9SF3 SNX8 TFF1 FXYD7 GRIN2D KHDRBS3 KLHL22 VPS37A PSMD12 GJC3 RIBC1 ST3GAL2 DDX56 PHF20L1 CCDC82 TBC1D10B ELOVL5 FXYD3 MBLAC2
GPR20 DHX30 DUSP12 CLIC4 MORN2 PRPSAP1 LRRC47 VPS13C INPP5B SLC9A7 AIF1 YOD1 PTGR3 TNK2 THBS3 FNTB FAM53A ERFL RHCE SETD2 PODNL1 ZSWIM8 UMPS POLR1B PUM1
PLA2G12A RIOK1 EMC1 DNTTIP1 MRPL17 STK32B ADPRS INSRR ZNF24 ARPC4 SLC7A6 DZIP3 TMEM256-PLSCR3 LMBR1L PMPCA P2RX3 GHITM CETN3 ERP29 SUOX AP3B1 RGMB AGO1 NUP205 RELT
GGT7 FAM229B LYN STUB1 SLC1A3 MBOAT4 CCT3 SP2 DENND6A OGFOD1 C12orf57 COTL1 RPLP0 ZNF184 SUCLG2 CCNT2 TSC22D4 TCN1 GMFG CTBP2 PDZD9 HSD17B6 NTMT1 WEE1 GSDMA
WDR45B WDR47 MFHAS1 FBXO33 ARMCX5 PMVK ARFRP1 ITCH NOL9 NBEAL1 NDUFV1 STPG1 GPS2 PRH1 ASB3 ATG4A EXOG SCYL2 RAB29 NEK5 SACK1D SH2D3C NUP210 TNS3 LST1
TMED4 FGF6 NPEPPS ANAPC4 GAB3 INAFM2 DHRS3 DMAP1 ARHGAP22 FZR1 LIPT1 SAMHD1 ACVR2B RALGAPA1 IFT22 PNPT1 RHPN2 CHST2 ARL13B HINT1 NFE2L2 DNAJC13 ABHD4 OSR2 PNO1
USP17L24 CFAP36 WDR46 ORC5 COMMD9 YIPF1 MYO1A MFN2 FBXO17 BTBD19 DDX10 TNRC18 LHFPL2 COMMD6 GABARAP C8G TCF7L2 SETD1A IRF6 ATP1A3 WDR43 DLG4 LITAFD NEBL CREBBP
KREMEN1 CAPRIN2 RARS2 RPL37A TMEM168 TPT1 TPM1 CAV1 KRABD5 LRRIQ3 RNF166 PGAP3 MRAP2 TWNK KIAA0040 SMIM14 KIF5A NUDT16L1 UPRT CEP20 SFR1 TMPRSS9 H1-3 ZNF18 MORN4
CIP2A ARNT RCOR2 TMEM60 SLC25A4 USP10 SHISA4 KRIT1 C19orf38 SEC22B RSRC2 CENPQ MED18 COL13A1 LSM6 TMBIM4 COPB2 DESI1 SELENOW APOOL BRD2 DBF4B MELK GTF2IRD1 PGD
ZFP62 RIF1 DHRS11 TMEM181 PRPF31 SEC61A1 SEC13 YAF2 EPB41L4A ALKBH6 POC1B ARPC5 CDK5R1 ZNF20 BAK1 ANKLE2 ZSCAN2 ARMH4 ABCA5 ROGDI SYCE2 SLC5A5 HLTF PGRMC2 GRIK4
SAMD10 BRME1 LMLN SF1 ZNF385A FIMP1 SLC35G6 TCEANC2 PTK6 ZNF350 CAB39L C2CD3 EIF3M TMCC2 GPATCH11 PCGF1 USP14 AP1G2 DCAF5 MYG1 UPF3A MAN2A2 ZNF684 MIS18A STK35
PCLAF AFG1L SLC45A4 KMT2C BRK1 TNNC1 RMND1 CCNE2 PPA1 KMO FLNB ZYG11A ATP13A4 SLC25A22 SEC61A2 DPY19L3 PPIL1 SLC4A1AP TOR1AIP2 CACNB1 NR2F2 MRI1 MPI HSPB9 AKAP10
NARS2 POLR3F PEDS1-UBE2V1 ZBTB3 STOML2 TEDC1 SERPINC1 CEBPG DNAJC30 HOXD3 CHP1 TBCB RARA CXCL5 HEATR5A PPP1R10 HAGH RBPMS TTC33 ABCB8 MRM3 RNF44 GPALPP1 AGO2 MPV17L2
PADI4 LY96 ATP13A1 EFNA4 CCSAP DEPDC4 KAT6B TFCP2 METTL25B GSTP1 YPEL5 KATNBL1 RNF5 TAP1 TSPYL6 CDAN1 LPCAT2 ARHGAP21 RPAP1 FOXL1 USP16 SRRM3 TAF11 PPA2 PGAP4
NCOA5 ACER2 TMBIM1 SYT14 CFAP96 AP2B1 POLDIP3 CA5B QTMAN MAP3K14 ENPP3 ATAD3A MEIS1 RAP2C FOXD1 LARP4B IRF3 CD22 ZSWIM1 MC1R DCTN4 ZNF594 GALNS ZMYM6 CEP120
NKAPD1 MRPL2 BRICD5 ZNF493 NOS3 DCAF12 PAGR1 GINS4 MRPL21 ATF1 SF3A2 ISG20L2 UCHL5 ATP1B3 C16orf46 BIRC3 P4HA1 RCCD1 SCAMP5 PSMA3 DXO GDAP2 TAF4 SRP14 ACTMAP
FCSK CDV3 BRPF3 ANAPC16 ANKRD10 FHAD1 FOSL1 CCDC146 TF FAM168B BCCIP COPE CCDC90B PACSIN3 TMBIM6 SAMD13 E2F1 GTSE1 GALK2 WDR26 IMP4 BHLHA9 TENT4A HIKESHI MCM6
NOD1 EHD2 PFDN6 ERLIN2 TDP2 ENOSF1 MTIF3 FBRSL1 KCTD11 GNB1 CSAD EDDM13 NOP2 FH TRIM35 JMJD6 LTN1 MAPKBP1 SPICE1 AASDH DNAAF11 ERO1B ZSCAN29 PER1 N4BP2
PTGR2 IFT140 RDH13 TMEM233 SLC12A4 SLC23A1 MRPL20 PDCD4 TRIM58 TRAPPC11 CDK5RAP1 CCDC102B C12orf43 TMEM200A GTF3C6 RHOC FGF19 SF3B3 CDS2 RGS10 SPATA1 RANBP6 BSG TRIM26 LRRC56
LRATD2 TSPAN1 EARS2 KIAA2013 POLK CCDC117 TRIAP1 LGMN RTBDN SGF29 RBIS DPH5 SAV1 TOR1B C8orf88 TMEM221 SOAT1 JUNB EME2 EIF3H PLRG1 OTOP2 ARHGAP26 SH2D2A PEX1
SLC66A3 ZNF778 RSPH4A EIF1B RHOB CDCA5 AJUBA RAD51B ICAM1 PLXNB1 LRP2BP PHF12 FKBP14 SDC4 THBS1 PDCD6 SEMA5A SHB MIX23 ENOX2 SRRM4 KBTBD3 HNRNPLL GPR65 FAM20B
PIK3IP1 CLEC4A PDCD11 RCOR3 EEF1AKMT1 TMED10 ARIH1 MRPL24 MYCN HNRNPU H1-4 ZDHHC9 EMC3 PDK2 PTPN2 RAC3 OIT3 EIF2A SGSM2 STXBP3 RRP9 L3MBTL2 FASTKD4 CEP63 GAS1
ZNF627 AURKB PPFIA3 KMT2A RBM28 CD33 TZMP1 ZBTB12 PDZD8 SUV39H2 MNS1 HLX HYCC2 CRTC2 RRP15 MACO1 TMEM183A ZBTB40 TPP1 EAF1 ZNF205 SGPP1 TMEM107 UNC13B MDH1B
COQ10B RMDN1 TNPO3 SLC2A13 CYB5B TAOK1 MYBPHL RPP40 TOP3B AFMID TSTD2 SART1 TINAGL1 ANKS1A INSIG1 COPS8 PDE4A RUNDC1 PAXIP1 ABITRAM DFFB FSAF1 ALG3 PIK3C2A SRP19
EHMT1 NECAP2 UBL3 MCEMP1 UBL4A FLAD1 FGD4 RTCA AAMP CYP2E1 NAA38 CCNF TRGV8 MAPK8IP2 GPATCH3 MTFR1 MTX2 SFPQ RHEB SUSD1 WASHC2C KCTD19 ERGIC2 FAM114A1 DPYSL2
TPRG1 PFDN2 SCAP PABIR1 COLGALT1 CNTROB ARRDC2 STRAP DYNLT3 ABCF2 SGSM3 MLST8 GFPT1 AMIGO2 PPP5D1P PIGC SLC15A3 MRPS21 USP15 IGLV1-40 SMPD2 NUP98 ZNF2 CHD7 ABHD17A
ITPRIPL2 CDH16 MED25 SYCN ZNF117 PHKA2 WNT2B ZSCAN22 ADAMTS14 SH3RF3 RC3H1 NEURL1 MRPL49 MOSMO ZNF268 KBTBD4 ATP2A3 ACE SRP9 DPY19L4 ZBTB8A SPCS2 TMEM79 NPPB FGFR1OP2
EEF1AKMT2 HSPD1 TGFB1 SETMAR IGBP1 ELOB CHMP1A ZNF280B NENF GLI1 VTI1B TMEM100 PRKAG1 PAPSS1 CAND2 POLE3 FHDC1 HPN CBL LRRC37B MED6 GRN MPO TRABD PFKFB3
AQP11 PPP1CC PFDN1 MAPK1IP1L TPX2 FSD1 EDA TMA7 COP1 BCL3 FOXK2 KDM5C SNRPB2 GOT2 HADHA TUBG1 SEC23B MRPS27 RDH10 LINGO1 PEX10 ENGASE CPSF3 PVR FAM43A
PIR CNPY2 DELE1 FADS3 EHF EFNB1 SLC25A6 APOO LMCD1 SLC8A2 JARID2 CEMIP STXBP4 ZNF789 LAP3 MPZ RPP25L DIAPH1 MAF SRP54 LAPTM4A TPMT EIF4EBP1 C7orf25 CTTN
UNC5B OMA1 TUBA4B ZNRF2 FBXO42 ZNF440 WDR31 PRPF39 TRAPPC13 GCSH DHX34 MPLKIP PIEZO1 HTR3A MICU2 CDC14B COG3 PRPF6 USF2 ZNF444 CEP76 CDKL1 SUGP2 ZNF189 ZNF687
SCAF4 PCDHGA11 EPB41L4B PLXNA3 RPS16 MTUS1 DDX39B CMC1 STK16 CCDC69 NUDT16 DIP2A HSF2BP HRAS NUCB1 ZNF860 UQCRC1 TRNT1 ITGAE FKBP9 TRAIP CTSF LCN12 MCMBP LPCAT3
SRP68 RIN1 C1orf74 TPGS1 LTAP1 NECTIN2 DIDO1 TBP PLBD2 SUGP1 RPL13A MTHFD1L NRBP2 PIK3R1 ZCCHC10 BLVRA ATP5F1C MTF1 SETDB2 MICU1 CPOX LMF2 SNX18 TNRC6C NDUFA10
ZNF239 XPO5 ZNF14 GDF1 TRMT10B TRIM27 CHP2 LRRC14 CDC25C SPRR2A DENR ADAMTS3 CLASP1 TSPYL2 SLC49A4 MIF4GD ST6GALNAC4 ZNF786 ONECUT1 SLC25A3 ZNF548 C6orf62 SLC2A1 ANKRD34A TLCD2
NARF CYP4V2 GUCD1 ARFGEF1 SPRED1 NOC4L RFXANK RPP21 GMPS WIPI2 ZMYM4 PTGER4 CDK4 EGR3 ATP2C1 NFYA HMX3 AOC1 CD83 CEP250 SPRY4 DHFR2 TMEM143 DDX51 USP1
POLR2H GDPD5 UBA3 NUFIP2 TEC TOMM40 CCDC66 KANSL1L PAK1IP1 PIK3CG SYNGR2 MRPL44 CBLN1 KLF1 WAS ZNF404 ALG9 RAP2B MFAP4 ZNF106 CCDC134 NDST2 LY6G6F CRTC1 ARAP3
NEURL3 CFAP97D1 WWOX KRT3 C2orf69 TSPYL1 SLC9A6 EXO1 TMEM14A RNFT2 CALCOCO2 GPR4 FZD7 TNFRSF19 STX16 SNX33 CNST CYP4X1 CSNK1D VWA1 SELENOF CDK11B ZBED8L WBP4 STOML1
SLC66A2 GLUL PCK1 GLMN TBC1D10A ACHE PPM1L SERTAD1 SF3B2 THOC6 NUP43 CD3D SLC39A6 RASSF7 MANBAL SPINDOC DYRK4 HIPK2 HDHD3 WARS1 PTCD2 USP37 MRGBP MAML2 CFAP410
ATL3 YDJC CYCS NIPSNAP2 MISFA TLNRD1 ZNF443 COXFA4L3 UBE2V2 MED26 CD70 TECPR2 TSLIG3B DYNLL2 TRIM33 NQO2 REXO1 ZNF101 NDUFB7 FBXW9 SLC2A4RG KNL1 CRACD SRCAP SREBF1
CASP3 CLCN3 MRPL27 CDC42BPG RERE C8orf76 DUSP1 GAREM1 PHPT1 MXD4 COMMD3 TRIOBP MED16 NATD1 PHF21A ATP2B1 ZNF66 PELP1 SIX4 CLIP1 KIF1C RAB4A YBX3 ZNF19 FAM91A1
PPP2R2D NPM1 HSPA1A EXOC3L2 PGS1 GLA PPP1R1C RARS1 ERLIN1 EPHB6 LDLRAD1 GFRA3 MED10 HSF2 SSU72 LIX1 LAMP1 ZNF697 UQCC1 FBXO21 PRR29 ATP5MF STRN3 HUS1B SRSF11
RUNX3 ATP6V1G1 ELL2 SHFL PRTFDC1 GAST ACADVL ATP6V0A2 PDCL3 EZR ALS2CL MPG SERF2 TWSG1 HCST STOM RBM23 SNRNP70 CLPB NT5DC1 GTPBP3 ZMAT5 COL6A1 DOT1L KRI1
PPP1R12C PCGF6 THAP7 SLC13A3 C6orf52 TBC1D14 TSN PAQR3 HIF1A RABEP1 TMEM184C CLEC16A TRMT13 KASH5 CDK8 RP9 FKBP3 ZBTB35 SCFD2 HK1 FANCI SLC30A1 AP3M1 TMX2 CC2D1B
UBE2T ZKSCAN4 TRIM37 SEPHS1 THAP9 SUB1 SPC25 PANX1 GINS1 TMEM258 IDH1 IGF2 ACO2 RAN ACTR1A TMEM131L RBP1 HMG20A IDH2 INKA1 LNP1 PCNX4 TUBA1A FLT3LG KCTD14
ASAP3 LRATD1 PRRT3 SRRT GYG1 NUP37 MIER1 PPP4R1 IQANK1 ZNF784 SERPINB9 ARL8A MCEE NOVA2 SOCS5 LRRC36 GRIPAP1 DUSP5 MKRN2 KCNG3 ODAD4 ACAA1 ARID1B DNAJC2 PREPL
TMEM35B UBE2J2 CCNB2 ATN1 UGP2 LIMD1 HSPA1B ZRANB3 GMPPB ZBTB4 SACM1L SIDT2 IFT27 PHLPP1 CFDP1 MRPL22 HNRNPH2 PPEF1 ZNF570 GFM1 FBXL17 GNA13 SHC1 NT5M DNAJC25-GNG10
PTGR1 MAP4K1 CPEB2 CNOT11 UNC93B1 MAPK1 TRMT61B AVL9 TBCD TM9SF1 SCAF1 ZNF638 IFT38 AGFG1 STMN4 CROT FRA10AC1 RPS7 SLC25A43 CHAC2 C1orf50 TIGD2 IMMT FIZ1 MAMSTR
MPDU1 YWHAH DYNC1I1 OAZ1 NCOA7 FHIP2A HMGA2 SFTPA1 MON1B HDAC5 MSANTD2 PTGER1 FAF2 EIF4ENIF1 ABLIM3 SLC25A10 LIG1 DYSF ARMC2 BAG5 ANKRD46 KLK13 NTHL1 GOLGA8B CAPS2
UBE2N CSF3 EI24 DNM1L FKBP4 ABHD17B AFTPH DENND2C ANAPC7 ZMAT3 HOXA7 RBM15B HSPBAP1 KRT33A TMX1 CAPN15 GNG5 THYN1 KBTBD6 SMG7 PIK3R3 KAT6A CIAO3 CYB5A DIPK2A
MRPS35 GDF2 SLC25A27 CDK18 BRWD1 MRS2 NOAZFP LRFN4 NSG2 MRPS17 GEMIN7 TACC3 TRAPPC10 SERBP1 MLH1 TMEM51 KIAA1328 KLC2 ACBD4 EP300 ATP5IF1 ZNF609 CASS4 SCAMP1 DRAM2
STARD4 DIS3 OFD1 DYNC2I1 BBS2 PPP1R3F MIPEP GOLGA8A RSPH1 FAM193A NACC1 ELOF1 CARNS1 THRB SKA1 VHL SNRNP200 PCYT1A TTC13 VGLL4 LMNB1 TMEM208 GBA2 CASC3 PIGF
VSTM2L DTNB MLLT1 USP53 ARIH2OS BATF2 RPL29 ACTN4 TRAPPC4 FHIT INPP5A POLR1E PPIG C19orf48P TUSC2 GTF2F2 TMC4 RCOR1 ZNF304 ACACA U2AF1L4 ST3GAL5 SPOP MBOAT1 MLX
PXN STIM2 RAB3GAP1 DEDD2 RSL1D1 KLHL11 C19orf85 ALDH16A1 TMSB10 HDAC1 ZNF26 RASAL1 TSPAN15 COL27A1 SPESP1 ZCCHC4 NSUN3 DMTF1 SHD H2BC5 MTCL2 WDR3 DEFB123 CCDC107 SPG7
YWHAE MPZL3 GMPR2 FAM89A WRNIP1 SLC67A1 DHX8 DDX41 STARD3NL PYGO2 ATAD3B DPP3 FAM110A GPX8 OR8G5 APLF ESYT1 INSIG2 CELF1 RAB5IF VPS45 RHOD ZNF414 B4GALT4 MBD5
KAT2A PIGN SIPA1 ZFTA ADAM23 ERP44 ZC3HAV1 ZNF654 EMC9 DUSP11 NIF3L1 MPST CD276 PIK3CA STAC2 ZNF621 ORAI1 PTPN21 GLUD1 TBC1D7 NDUFC2-KCTD14 DCP1B ZNF586 CRY2 TRNAU1AP
ZNF394 RHOT2 PRR7 CCDC63 KDM2B GADD45G PRPF38A SLX4 LBHD1 DNAI2 C16orf86 MICALL1 EMSY CREBRF KIAA0319L MRPS23 SLC9A8 FKBP2 MED12L ARID3B VEGFA ANAPC10 SLC43A2 DPF2 TMEM43
AP2M1 TRMT6 CTNNB1 RP1L1 CRABP2 ECHDC2 RBM38 THOC2 SRRD TIGD1 HELZ2 SNRPD3 QRICH1 RTF2 DDX42 CFAP99 COX7C RAD54B ERCC6L2 ANKFY1 TOP1 CCDC85C UCK2 DUS2 ROPN1L
HERC4 TUFM GIT1 ADA ZMIZ2 SAYSD1 CLK4 TNFSF9 ZCWPW2 PRMT6 SMCHD1 TMEM145 KXD1 TNFRSF10B DNAJC12 TAOK3 B4GAT1 SUN1 C6orf47 MACROD1 EEF1G BRAF OSGEPL1 RRM2 DDX18
SMARCD1 POLR3H CDK1 ZNHIT6 BRD10 P4HTM CTDSP1 QDPR QSER1 NT5C CLINT1 NECAB2 RNF121 PRSS35 ZNF571 MYH15 STK10 TSC22D1 H3-3A SPATS2 REXO4 RBM42 PSMA1 EPB41L5 TUBB8
ATP6V0D1 AKAP19 DNAJC3 RPN1 PMS1 ATP5MK RAB11B CEP192 AGTRAP BCKDHA WDR24 ZNF74 GARRE1 RNF40 CCDC43 MOCS2 SPATA31H1 PJA2 PRMT3 SLC6A13 CLOCK MAPDA GRAP2 GLI3 FMN1
CENPH GBGT1 MIS12 IMMP1L TMEM201 SDF2L1 KDM1A FBXO3 WNK4 SPSB1 UBE2V1 CHERP KLF13 ACTR3C TRGV9 DHRS7B MRPS34 PIAS4 FES EPM2AIP1 ACAD8 DENND5B RTL10 AHI1 FBXO27
SMPD3 MRPL47 TMEM134 EIF5A PSMB7 ZNF215 TLR1 IGLV1-36 MMP17 MRPS18A MXI1 ANXA5 GOLGA7 SDHAF4 ZDHHC7 RAB12 ARPC1A LRRC40 HECTD4 PDE8A SINHCAF SERP1 TMEM243 C11orf96 ERLEC1
CSNK2A1 UBE2F FGD6 RSBN1L WDR76 COA8 EIF3F CHD1 SLC26A4 POLR2L KLRG1 SLC25A14 UBALD2 COX17 PEMT MARCHF7 RBM45 USP7 ARID4B TMEM185B HOOK2 POLL MYBL2 ETV2 VGF
AFDN CCT4 DNAJC5 PCBP4 TUBGCP4 RIDA ZNF747 ARHGEF11 ACTL10 CD46 HCFC1R1 RREB1 PAICS MDN1 EEF2K GNS GAL PLEKHA8 RHOF MORN5 RPL35A RAB1B MINDY2 KCNJ10 CPD
ABCD2 PPIE LSM7 AHCTF1 C20orf96 MIDN DEPDC1B DSE GLS JADE2 PSMG2 ZFP41 ACTG1 ZWILCH NUBPL PEX7 SIL1 KIF17 ANAPC1 XPO7 ANKRD49 EXOSC1 CFAP210 CD320 RCBTB2
ESD TIMM10B AP4E1 NEUROD4 NIPAL3 ELFN2 KRT77 EML6 CYBC1 PRKD2 MRPS31 SERINC5 CCS FBXL9P PIM1 CHRAC1 PIDD1 ASH1L PKDCC NCOA4 UBE2I IFI16 DNAAF1 MRPS6 BLOC1S5
RBBP9 MLF1 SLC22A14 USP3 NME9 RPSA CDC5L TFB1M TMEM259 URB2 RGS12 UBXN4 LCORL GNG8 BMPR1A LYSMD3 MED28 THNSL1 RNF151 EXOSC2 NAA50 ZNF286A SP8 KISS1R ELP5
NF1 GEM UNK HASPIN DSN1 BFSP1 NCBP2 ASPSCR1 B2M BCAS2 ALDH7A1 LCP1 NAP1L1 ZNF438 DCXR SS18L2 ID2 RSBN1 NBR1 ALLC ATPAF2 PEX11G NDUFA12 CGB2 SP7
CHST12 LSM2 PET117 OST4 VSIG8 DUSP14 DCP1A ATXN10 CD58 SOCS1 ADGRB2 TMEM161A VPS35L CBARP MTERF2 PIP5K1C E2F6 RACGAP1 CTSZ GPR3 ZNF681 TRAPPC2 CCDC71 SYT12 ELMOD2
